Disease: Vulto-van Silfout-de Vries syndrome
Species: Drosophila melanogaster
Database: Alliance of Genome Resources disease annotations
Description: An autosomal dominant intellectual developmental disorder characterized by delayed psychomotor development, poor expressive speech, and behavioral abnormalities that has material basis in an autosomal dominant mutation of the DEAF1 gene on chromosome 11p15.5.
Identifier: DOID:0070054
Synonyms: autosomal dominant mental retardation 24; autosomal dominant non-syndromic intellectual disability 24; IDDISBAS; intellectual developmental disorder with impaired expressive speech and behavioral abnormalities, with or without seizures; INTELLECTUAL DISABILITY, AUTOSOMAL DOMINANT 24; MRD24
Parent terms: is a autosomal dominant intellectual developmental disorder
Evidence codes: IEA electronic annotation

Associated genes (1):
- Deaf1 (Deformed epidermal autoregulatory factor-1): implicated via orthology, IEA based on DEAF1 (Hsa)
